Organism: Xenopus laevis
Source: Gene Ontology annotations
Aspect: cellular component
Evidence codes: IEA electronic annotation; ISS sequence or structural similarity

Genes annotated directly (2):
- thbs1.S (thrombospondin 1 S homeolog): located in, ISS; IEA
- thbs4.L (thrombospondin 4 L homeolog): located in, ISS; IEA

Genes annotated directly: located in, IEA (11):
slc30a7.S, thbs3.S, thbs4.S, thbs2.S, comp.S, casq1.S, thbs2.L, thbs3.L, mtmr12.L, casq2.S, slc30a7.L

Further genes annotated to more specific terms (26):
atp2a1.S atp2a2.S atp2a3.L atp2a3.S calr.L calr.S calr3.L calu.L calu.S fkbp1a.L fkbp1b.S hsp90b1.L hsp90b1.S klhl41.L klhl41.S pln.L pln.S reep5.L reep5.S rtn2.L ryr1.L ryr3.L srl.L srl.S tmem38a.L
tmem38a.S

GO term: sarcoplasmic reticulum
A fine reticular network of membrane-limited elements that pervades the sarcoplasm of a muscle cell; continuous over large portions of the cell and with the nuclear envelope; that part of the endoplasmic reticulum specialized for calcium release, uptake and storage.
Identifier: GO:0016529
Parent terms: is a endoplasmic reticulum; part of sarcoplasm
Child terms with annotated genes: terminal cisterna (3); sarcoplasmic reticulum membrane (21); sarcoplasmic reticulum lumen (11)
